Organism: Drosophila melanogaster
Source: FlyBase gene groups

Members (2):
- Diap1 (Death-associated inhibitor of apoptosis 1)
- Diap2 (Death-associated inhibitor of apoptosis 2)

Gene group: Inhibitor of apoptosis ubiquitin ligases (E3-IAP)
Identifier: FBgg0000191
Parent terms: subgroup of Ring domain e3 ubiquitin ligases (E3-RING)
